Organism: Homo sapiens
Source: Harmonizome dataset HMDB Metabolites of Enzymes
Set type: metabolite
Association: protein-metabolite associations by manual literature curation
Measurement: association by literature curation

Genes (34):
APOA1 APOA4 APOA5 APOB APOC3 APOE CD36 CEL CES1 CETP CPT1A CPT1B CPT2 DGAT1 DGAT2 LIPA LIPC LIPE LIPF LIPG LPL MGLL MOGAT1 MOGAT2 MOGAT3
MTTP P4HB PLB1 PNLIP PNLIPRP1 PNLIPRP2 PNPLA3 PNPLA4 SLC27A1

Set: TG(22:4(7Z,10Z,13Z,16Z)/22:0/20:5(5Z,8Z,11Z,14Z,17Z))
Link: http://www.hmdb.ca/metabolites/HMDB54690
